# negative regulation of bicellular tight junction assembly

Organism: Macaca mulatta
Source: Gene Ontology annotations
Aspect: biological process
Evidence codes: IEA electronic annotation

Any process that stops, prevents or reduces the frequency, rate or extent of tight junction assembly.

Genes annotated directly: involved in, IEA (4):
- TNF (tumor necrosis factor)
- ROCK2 (Rho associated coiled-coil containing protein kinase 2)
- ROCK1 (Rho associated coiled-coil containing protein kinase 1)
- IKBKB (inhibitor of nuclear factor kappa B kinase subunit beta)

Identifier: GO:1903347
Synonyms: down regulation of tight junction assembly; down regulation of tight junction formation; down-regulation of tight junction assembly; down-regulation of tight junction formation; downregulation of tight junction assembly; downregulation of tight junction formation
Parent terms: is a negative regulation of cell junction assembly; is a regulation of bicellular tight junction assembly
Regulates: negatively regulates bicellular tight junction assembly
